# Jun

Organism: Mus musculus
Source: miEAA, miRTarBase mature

microRNAs (7):
- mmu-miR-122-5p
- mmu-miR-125b-5p
- mmu-miR-138-5p
- mmu-miR-16-5p
- mmu-miR-200b-3p
- mmu-miR-200c-3p
- mmu-miR-709
